glycophagy
Schizosaccharomyces pombe, Gene Ontology annotations

The selective degradation of glycogen by macroautophagy.

Identifier: GO:0061723
Parent terms: is a glycogen catabolic process; is a macroautophagy
Aspect: biological process
Evidence codes: IBA biological aspect of ancestor

Genes annotated directly: involved in, IBA (6):
atg12 atg1801 atg1802 atg1803 atg2 atg3
